CHIC1
Homo sapiens, miEAA, NPInter mature

microRNAs (19):
hsa-miR-1264, hsa-miR-1303, hsa-miR-148a-3p, hsa-miR-181d-5p, hsa-miR-2116-3p, hsa-miR-297, hsa-miR-3145-3p, hsa-miR-3149, hsa-miR-3152-3p, hsa-miR-320a-3p, hsa-miR-320b, hsa-miR-320c, hsa-miR-320d, hsa-miR-323b-3p, hsa-miR-365a-3p, hsa-miR-4267, hsa-miR-4429, hsa-miR-488-3p, hsa-miR-619-3p
